# deirid sensillum morphology variant

Organism: Caenorhabditis elegans
Source: WormBase phenotype annotations

Animals exhibit variations in the quantity, structure or organization of the components of the sensilla situated laterally in the anterior (ADE) or the posterior (PDE) of the animal compared to control. In C. elegans, each of the 4 deirid sensilla (2ADE, 2 PDE) contains a pair of neurons with ciliated dendritic processes that lie in a channel formed by a socket cell and invaginated sheath cell. The cilia of the deirids terminate in the subcuticle and are not exposed to the outside; however occasionally take up FITC.

Genes whose perturbation gives this phenotype (13):
- ash-2 (B30.2/SPRY domain-containing protein;Set1/Ash2 histone methyltransferase complex subunit ash-2): (allele) WB:WBVar00250865; (allele) WB:WBVar00250867
- cat-6 (Protein kinase domain-containing protein): (allele) WBPaper00000932
- che-11 (WD_REPEATS_REGION domain-containing protein): (allele) WBPaper00000932
- che-13 (Intraflagellar transport protein che-13): (allele) WBPaper00000932
- che-14 (SSD domain-containing protein): (allele) WBPaper00000932
- che-3 (Cytoplasmic dynein 2 heavy chain 1): (allele) WBPaper00000932
- daf-10 (Intraflagellar transport protein 122 homolog): (allele) WBPaper00000932
- F23H11.5 (Deltamethrin resistance protein prag01 domain-containing protein): (allele) WB:WBVar00249918; (allele) WB:WBVar00250014
- mec-8 (RRM domain-containing protein): (allele) WBPaper00000932
- osm-1 (Intraflagellar transport protein osm-1): (allele) WBPaper00000932
- osm-5 (Intraflagellar transport protein 88 homolog): (allele) WBPaper00000932
- osm-6 (Intraflagellar transport protein 52 C-terminal domain-containing protein): (allele) WBPaper00000932
- ztf-6 (Zinc finger protein ztf-6): (allele) WB:WBVar00250767

Identifier: WBPhenotype:0001535
Parent terms: is a sensillum morphology variant
